# GO0047498 calcium dependent phospholipase a2 activity

Organism: Homo sapiens
Source: miEAA, miRWalk GO mature

microRNAs (16):
hsa-miR-10a-5p hsa-miR-10b-5p hsa-miR-124-3p hsa-miR-125a-5p hsa-miR-125b-5p hsa-miR-128-3p hsa-miR-146b-5p hsa-miR-2116-3p hsa-miR-30a-5p hsa-miR-326 hsa-miR-331-3p hsa-miR-338-3p hsa-miR-449c-5p hsa-miR-92a-3p hsa-miR-92b-3p hsa-miR-99b-5p
